microRNA set: RNA polymerase II core promoter sequence-specific DNA binding
Species: Homo sapiens
Database: miEAA, miRPathDB GO Molecular function mature

microRNAs (9):
- hsa-miR-101-5p
- hsa-miR-140-5p
- hsa-miR-155-5p
- hsa-miR-223-3p
- hsa-miR-34a-5p
- hsa-miR-449a
- hsa-miR-5701
- hsa-miR-615-3p
- hsa-miR-708-5p
